# MSapa

Organism: Caenorhabditis elegans
Source: Alliance of Genome Resources curated wild-type expression

embryonic cell

Genes expressed here (6):
- elt-6 (Transcription factor elt-6): (Nematoda Life Stage, in situ reporter) PMID:11532911
- med-1 (GATA-type domain-containing protein): (Nematoda Life Stage, in situ reporter) PMID:11463373
- hlh-2 (Helix-loop-helix protein hlh-2): (Nematoda Life Stage, immunohistochemistry) PMID:9187144
- egl-18 (Putative transcription factor egl-18): (Nematoda Life Stage, in situ reporter) PMID:11532911
- pha-4 (Defective pharyngeal development protein 4): (Nematoda Life Stage, immunohistochemistry) PMID:9649499
- lag-2 (Protein lag-2): (Nematoda Life Stage, in situ reporter) PMID:9012530

Identifier: WBbt:0005898
Parent terms: is a embryonic cell
